microRNA set: GO0010038 response to metal ion
Species: Homo sapiens
Database: miEAA, miRWalk GO mature

microRNAs (17):
- hsa-miR-378a-5p
- hsa-miR-125b-5p
- hsa-miR-484
- hsa-miR-590-3p
- hsa-miR-103a-3p
- hsa-miR-1296-5p
- hsa-miR-24-3p
- hsa-miR-423-5p
- hsa-miR-155-5p
- hsa-miR-32-5p
- hsa-let-7b-5p
- hsa-miR-192-5p
- hsa-miR-505-3p
- hsa-miR-106a-5p
- hsa-miR-34a-5p
- hsa-miR-17-5p
- hsa-miR-335-5p
